GO term: Golgi trans cisterna
Species: Gallus gallus
Database: Gene Ontology annotations
Description: The Golgi cisterna farthest from the endoplasmic reticulum; the final processing compartment through which proteins pass before exiting the Golgi apparatus; the compartment in which N-linked protein glycosylation is completed.
Identifier: GO:0000138
Parent terms: is a Golgi cisterna
Child terms with annotated genes: Golgi trans cisterna membrane (1)
Aspect: cellular component
Evidence codes: IBA biological aspect of ancestor; IEA electronic annotation

Genes annotated directly (1):
- HID1 (HID1 domain containing): is active in, IBA | located in, IEA

Genes annotated directly: located in, IEA (4):
- B4GALT1 (beta-1,4-galactosyltransferase 1)
- SGMS1 (sphingomyelin synthase 1)
- TMEM59 (transmembrane protein 59)
- YIPF6 (Yip1 domain family member 6)
